Organism: Candida tropicalis MYA-3404
Source: Gene Ontology annotations
Aspect: molecular function
Evidence codes: IEA electronic annotation

Genes annotated directly (2):
- CTRG_03927: enables, IEA
- MIS11: enables, IEA

GO term: methylenetetrahydrofolate dehydrogenase (NADP+) activity
Catalysis of the reaction: (6R)-5,10-methylene-5,6,7,8-tetrahydrofolate + NADP+ = (6R)-5,10-methenyltetrahydrofolate + NADPH.
Identifier: GO:0004488
Parent terms: is a oxidoreductase activity, acting on the CH-NH group of donors, NAD or NADP as acceptor
